Organism: Homo sapiens
Source: Harmonizome dataset GeneRIF Biological Term Annotations
Set type: biological term
Association: gene-biological term associations from literature-supported statements describing functions of genes
Measurement: association by literature curation

Genes (36):
- AICDA (activation induced cytidine deaminase)
- ATM (ATM serine/threonine kinase)
- ATR (ATR checkpoint kinase)
- CDK2 (cyclin dependent kinase 2)
- CHEK1 (checkpoint kinase 1)
- COL6A4P2 (collagen type VI alpha 4 pseudogene 2)
- DDX11 (DEAD/H-box helicase 11)
- FANCE (FA complementation group E)
- FHIT (fragile histidine triad diadenosine triphosphatase)
- FOXO1 (forkhead box O1)
- FRA11F (fragile site, aphidicolin type, common, fra(11)(q14.2))
- IGF1R (insulin like growth factor 1 receptor)
- KMT2A (lysine methyltransferase 2A)
- L3MBTL4 (L3MBTL histone methyl-lysine binding protein 4)
- LAMP2 (lysosome associated membrane protein 2)
- MCM10 (minichromosome maintenance 10 replication initiation factor)
- MCM4 (minichromosome maintenance complex component 4)
- MCPH1 (microcephalin 1)
- MDC1 (mediator of DNA damage checkpoint 1)
- MRE11 (MRE11 double strand break repair nuclease)
- MYC (MYC proto-oncogene, bHLH transcription factor)
- NBN (nibrin)
- PMM2 (phosphomannomutase 2)
- PRKDC (protein kinase, DNA-activated, catalytic subunit)
- RAD50 (RAD50 double strand break repair protein)
- RET (ret proto-oncogene)
- RPA1 (replication protein A1)
- RUNX1 (RUNX family transcription factor 1)
- RUNX1T1 (RUNX1 partner transcriptional co-repressor 1)
- TDP2 (tyrosyl-DNA phosphodiesterase 2)
- TERT (telomerase reverse transcriptase)
- TOP1 (DNA topoisomerase I)
- TOP2A (DNA topoisomerase II alpha)
- TP53 (tumor protein p53)
- TRIP12 (thyroid hormone receptor interactor 12)
- UBR5 (ubiquitin protein ligase E3 component n-recognin 5)

Set: breakage
